Set: ractopamine
Species: Homo sapiens
Database: Harmonizome dataset CTD Gene-Chemical Interactions
Description: A diastereoisomeric mixture of approximately equal amounts of all four possible diastereoisomers of 4-(1-hydroxy-2-{[4-(4-hydroxyphenyl)butan-2-yl]amino}ethyl)phenol. A beta-adrenergic agonist, it is used (generally as the hydrochloride salt) as a feed additive for use in pigs and other livestock to promote protein deposition, resulting in leaner meat. The R,R diastereoisomer, butopamine, is responsible for most of the leanness-enhancing effects. While use of ractopamine has been banned in over 120 countries including throughout the EU, in the US it used in an estimated 80% of all beef, pork and turkey production. (Chemical Entities of Biological Interest Ontology, CHEBI_82644)
Link: http://ctdbase.org/detail.go?type=chem&acc=C060897
Set type: chemical
Association: gene-chemical associations by manual literature curation
Measurement: association by literature curation

Genes (1):
- ESR1 (estrogen receptor 1)
